Blood coagulation
Homo sapiens, Harmonizome dataset PANTHER Pathways

The sequential process in which the multiple coagulation factors of the blood interact, ultimately resulting in the formation of an insoluble fibrin clot; it may be divided into three stages: stage 1, the formation of intrinsic and extrinsic prothrombin converting principle; stage 2, the formation of thrombin; stage 3, the formation of stable fibrin polymers. (Gene Ontology, GO_0007596)

Link: http://www.pantherdb.org/pathway/pathDetail.do?clsAccession=P00011
Set type: pathway
Association: protein-pathway associations from curated pathways
Measurement: association by literature curation

Genes (39):
- APP (amyloid beta precursor protein)
- F10 (coagulation factor X)
- F12 (coagulation factor XII)
- F13B (coagulation factor XIII B chain)
- F2 (coagulation factor II, thrombin)
- F2R (coagulation factor II thrombin receptor)
- F2RL3 (F2R like thrombin or trypsin receptor 3)
- F3 (coagulation factor III, tissue factor)
- F7 (coagulation factor VII)
- F8 (coagulation factor VIII)
- F9 (coagulation factor IX)
- FGA (fibrinogen alpha chain)
- FGB (fibrinogen beta chain)
- FGG (fibrinogen gamma chain)
- GP1BA (glycoprotein Ib platelet subunit alpha)
- GP1BB (glycoprotein Ib platelet subunit beta)
- GP5 (glycoprotein V platelet)
- GP9 (glycoprotein IX platelet)
- ITGA2B (integrin subunit alpha 2b)
- ITGB3 (integrin subunit beta 3)
- KLKB1 (kallikrein B1)
- KNG1 (kininogen 1)
- PLAT (plasminogen activator, tissue type)
- PLAU (plasminogen activator, urokinase)
- PLAUR (plasminogen activator, urokinase receptor)
- PLG (plasminogen)
- PROC (protein C, inactivator of coagulation factors Va and VIIIa)
- PROCR (protein C receptor)
- PROS1 (protein S)
- PROZ (protein Z, vitamin K dependent plasma glycoprotein)
- SERPINA1 (serpin family A member 1)
- SERPINA10 (serpin family A member 10)
- SERPINB2 (serpin family B member 2)
- SERPINC1 (serpin family C member 1)
- SERPINE1 (serpin family E member 1)
- SERPINF2 (serpin family F member 2)
- TFPI (tissue factor pathway inhibitor)
- THBD (thrombomodulin)
- VWF (von Willebrand factor)
